Organism: Mus musculus
Source: Mouse Genome Informatics, Mammalian Phenotype annotations of single-gene genotypes

Genes whose perturbation gives this phenotype (8):
- Myh9 (myosin, heavy polypeptide 9, non-muscle): Myh9<tm6.1(EGFP/MYH9*)Rsad>/Myh9<tm6.1(EGFP/MYH9*)Rsad> PMID:21908426
- Mecr (mitochondrial trans-2-enoyl-CoA reductase): Mecr<tm1d(EUCOMM)Wtsi>/Mecr<tm1d(EUCOMM)Wtsi> PMID:28369354; Mecr<tm1.1(fabI)Akast>/Mecr<tm1.1(fabI)Akast> PMID:28369354
- Ccdc134 (coiled-coil domain containing 134): Ccdc134<tm1.2Jhua>/Ccdc134<tm1.2Jhua> PMID:29115376
- Adamts3 (ADAM metallopeptidase with thrombospondin type 1 motif 3): Adamts3<tm1.2Itl>/Adamts3<tm1.2Itl> PMID:26446156
- Adm (adrenomedullin): Adm<tm1Unc>/Adm<tm1Unc> PMID:23635772
- Mir127 (microRNA 127): Mir127<tm1.1Acfs>/Mir127<+> PMID:26138477
- Llgl2 (LLGL2 scribble cell polarity complex component): Llgl2<Gt(XS0846)Wtsi>/Llgl2<Gt(XS0846)Wtsi> PMID:21606200
- Gcm1 (glial cells missing homolog 1): Gcm1<tm1Jcc>/Gcm1<+> PMID:22275534

Phenotype: abnormal placenta fetal blood space morphology
any structural anomaly of the spaces of the placenta occupied by fetal blood, primarily within the fetal labyrinth villi
Identifier: MP:0011526
Synonyms: abnormal placenta foetal blood space morphology
Parent terms: is a abnormal placenta labyrinth morphology
